Organism: Homo sapiens
Source: ChEA3 tissue library, cervix
Content: genes co-expressed with the factor in samples of this tissue

Co-expressed genes (300):
RASSF3, FEZ1, ZFP28, TSPYL5, MICU2, PDPN, RNF146, FABP4, KRCC1, ARMCX1, SNN, PRDM8, RIN2, ANTXR2, NFYB, RRM2B, RNF11, RP11-722G7.1, TXNL1, PCDHGB5, SRPX, XRN2, DKK3, ZNF25, AKT3,
EEA1, GNA13, PRKG2, MYZAP, RP11-382A20.3, CSGALNACT2, PKIG, ZC3H13, ST6GAL2, TRIQK, PKIA, MLPH, SYT11, RBP1, TSPAN5, OSBPL8, ZSCAN23, CDH13, DYNC1I2, CLDN11, SMARCE1, ZNF606, HS3ST3A1, KLHL4, EHD3,
LPAR1, F2RL1, C19orf18, CORO2B, PDCD6IPP1, RAB9B, CDH20, GAS2, LCA5, TMSB15A, SLC44A1, FNDC4, GSPT2, DNAI3, SFRP1, L3MBTL3, GNAQ, H2BW2, LHFPL6, PCDHGA7, PLCD1, TPT1, CYP39A1, MOB1B, S1PR1,
EVC2, LYSMD3, MIMS2, BLOC1S2, ITM2B, PCDHGB3, PTGER2, SCP2, ZFP30, PCDHGA11, ARFIP1, SH3GLB1, HEBP2, B3GALNT1, MMP3, SYT1, ZNF391, CCDC8, CHMP2B, MYD88, CAB39L, AMPH, CYYR1, ARHGAP24, RBBP9,
PLXNC1, SRPX2, PCDH10, TRAM1L1, MSANTD3-TMEFF1, CSRNP3, MAGED4, ANXA5, EDA2R, OLFML3, SCPEP1, TBC1D19, SNRNP27, TMEM200A, ZNF287, NUDT11, DHX29, TENM4, LL0XNC01-240C2.1, CGGBP1, AC009237.11, SIRPA, EIF5A2, FKBP7, IL17RD,
MTCL3, GPX8, SUCLA2, TCEAL9, SPATA18, PCDHGB4, MAGED4B, TMEFF1, NR0B1, EPS8, APPBP2, CRYZ, AKAP19, SERINC1, PCDHGC3, TCEAL5, TWSG1, PDGFD, ZNF879, TRAPPC6B, ZNF528, CCNG2, PCDHGB7, LRCH2, PTGIS,
ARMC9, MYO1D, RRAGC, SGCB, LRRC66, NAP1L3, PDGFC, ZNF491, C14orf132, PCDHGA9, MMP16, PTPRN2, STAM2, AP1S2, DPP4, DKK1, UBL3, TCEAL2, PCDHA2, ALDH1A1, ADH5, IL17D, LRRC17, ZNF711, NIPAL2,
KLHL7, PAQR8, TCF4, PTGES3P1, KCTD8, BMPR2, KCTD10, KRTAP1-5, PCDHGA12, NTM, CDO1, ESM1, STON1, TMX4, RXFP1, MOXD1, DOK5, RHOJ, GJA1, SCOC, PLRG1, PTN, CCDC178, STMN2, RND3,
NOL4, IL33, CTSK, ID2, GPRASP2, CCIN, CTSO, BEX4, ZNF354C, MGP, TSHZ3, CTHRC1, LL0XNC01-116E7.1, SLC7A8, BRINP1, KCND2, TMEM35A, EDNRA, CMTM6, GNG8, ATP5PBP5, TMEM252, ZNF260, RAB23, LUM,
RP11-432B6.3, FBLIM1, PURG, UBE2E3, PRSS35, RP13-565O16.2, TCAF1, PDCL, FAP, RP11-798K23.5, TMEM132D, MTMR6, GPNMB, KIF3C, CRYM, TMX3, PLXDC2, MAP4K4, WBP1L, PRR16, RAB2A, ARL1, MFAP4, CCL11, MMP14,
TDP2, MAGEH1, STARD3NL, HEPH, MMP2, RET, GADD45A, COMMD8, HPF1, ADCY8, RSPO2, LAYN, ZNF502, TCEAL7, SGIP1, PLPP4, IFI16, WASF3, IFT54, TCF7L1, PCDHA3, C1orf21, SEPTIN7, TMEM215, FAM90A11,
PNMA6A, MICOS10-NBL1, RSPO1, TLE1, XKR6, FAM162B, CNTNAP3P1, MARCKSL1, PAMR1, SOX4, CHMP3, MAP10, NLGN1, ZMYND11, GALNT13, CASP12, COL21A1, CHRM2, PCDHGA3, ZNF253, RAD51AP2, WWTR1, LRP12, PCDHGA4, GREM1

Transcription factor: PBX3 (PBX homeobox 3)
